syndactyly type 3
Homo sapiens, Alliance of Genome Resources disease annotations

A syndactyly characterized by complete and bilateral syndactyly between the 4th and 5th fingers that has material basis in heterozygous mutation in the GJA1 gene on chromosome 6q22.31.

Identifier: DOID:0111817
Synonyms: familial syndactyly type 3; Ring and little finger syndactyly; ringand little finger syndactyly; SDTY3; syndactyly of fingers 4 and 5; Syndactyly of fingers four and five
Parent terms: is a autosomal dominant disease; is a syndactyly
Evidence codes: IAGP association of genotype and phenotype

Associated genes (1):
- GJA1 (gap junction protein alpha 1): implicated, IAGP
